# POU1F1 (POU class 1 homeobox 1)

Organism: Homo sapiens
Source: ChEA3 tissue library, retina
Content: genes co-expressed with the factor in samples of this tissue

Co-expressed genes (300):
AC009977.1, MRGPRD, GTSF1L, VGLL2, IGHE, RP11-356C4.6, NDUFB8P1, KB-1042C11.1, MCAM, ANKRD30BL, AC004129.7, BMP8A, RP3-336K20__B.2, CFAP276, FSTL3, CHST13, RPL36P20, KRT7, PDCL2P2, BARX1, PKNOX2, AC005722.4, RARRES2P9, RP11-566K19.9, GPD1L,
KRTAP5-1, LARP1BP1, RP11-349F21.1, ZBTB32, AK4P1, LL0XNC01-138C3.2, GATA5, RP11-797H7.6, RP11-231E6.3, CANX, MEMO1P4, OR2W3, RP3-407E4.4, AC006987.5, JPH1, BEGAIN, HSPE1P22, RP11-562A8.1, RFK, IFNA22P, OR2AO1P, RP11-640B6.1, CTB-186H2.2, CTC-571O20.1, YOD1,
PPP1CB, SMIM2, TRIM58, ANXA3, ALS2, IRS2, SC5D, AC124944.4, ARAP2, ISM2, AP000351.1, SLC17A5, SP5, SUSD1, SLC39A8, AC005189.6, IL18, RP11-216L13.21, SLC2A13, RP5-1065J22.4, RPL27P12, LARP4B, DUXAP4, CA15P2, RXFP3,
MLNR, CTA-21C21.1, EGFL7, OXCT2, RP11-109L13.5, VDAC1P13, SORT1, AF224669.3, SUMO2P5, SHROOM2P1, RP11-263I1.1, BNIP3P13, WHRN, RP1-128O3.5, SLC22A14, CDR2L, CEBPA, GLS, EDN2, UNC93B3, CYCSP41, RP11-452K12.6, ITSN2, RP11-138A23.1, ANKRD60,
LYPD6B, SLC22A3, CTBP2P6, HEATR5A, PTGFRN, LMO4, CXorf51A, GFM1, SACK1H, P2RY2, RTP3, NCR3LG1, SPMIP10, OOSP1, TRBJ1-6, NIPA2P4, RP11-9M16.3, IFNA20P, RPS20P23, RP11-691F15.1, SLC2A6, DNAJB11, KPNA4, ZKSCAN7P1, PRR25,
TMEM33, NPPB, KB-226F1.4, COX6B1P5, OXCT2P1, CH507-9B2.2, RP11-59H1.1, PPP1R2, RP13-672B3.5, WBP1LP12, RP11-739N20.3, AC011406.2, PLAA, IFNA5, RP11-479O9.3, MAP3K2, CDKN2B, EEF1A1P41, DRD5P1, NPR3, GALNT18, WNT2B, RP11-480D4.4, RP11-544M22.13, C19orf67,
MTND3P23, RP11-255E6.5, PMM2P1, ANKRD36BP1, PSMD5, RPL38P3, GAPVD1, RP11-611O2.6, CA15P1, COX6CP3, COL26A1, VLDLR, SLC9C1, CTD-2301A4.1, ATF6, KRT31, ACP4, AC002486.2, PLAC8L1, RP11-384A12.1, TENT5A, FOXQ1, OTUD1, UBE2H, RP11-440D17.5,
CGREF1, GALR3, AC012512.1, RP11-320J16.1, STK38L, ARSI, PROSER2, TOR1B, IBTK, RP11-263F14.3, ERO1B, IGLVIVOR22-2, ANKRD34B, RP11-296L20.1, AC018892.3, AC012314.19, RP11-395L14.13, RP11-27G13.4, RP11-120I21.3, CSN3, TRPS1, AC074338.5, LINC02572, AP001187.11, RP11-496I2.8,
SIK1, CNOT6LP1, USP9YP19, ARFGEF3, OGFRL1, EDEM3, EPPK1, TESC, COL4A2, GRPEL2, GFOD1, PARP1P2, ACBD3, RHEBP3, RP11-155N3.4, RP11-712L6.8, SLC41A2, RP13-16H11.9, H3P4, GABRA5, LIG4, RFLNA, RP11-479I16.2, DDX43, TMTC3,
VSIG8, LUM, HSP90B1, HSFY3P, COL5A1, BRD7P1, MAP3K10, UBE4A, PPIC, SHQ1, CYSRT1, RBP7, MAL2, ANKRD13C, SLC35G6, ILRUN, RAP1AP, OR2AE1, UFM1, CCDC186, RP11-460N20.4, USF1P1, TUSC1, NEDD9, RNF223,
CTB-180A7.8, AC008173.1, CD2AP, RP13-766D20.1, RP5-862P8.2, USP12, MRAS, ATP13A3, RP11-564D11.3, HSPE1P21, DCAF12L2, MALT1, FREY1, AC208162.1, AC225828.1, AC254847.1, RP11-286B5.1, PASD1, COL11A1, ZNF165, MAK16, KIF5B, C10orf62, IRGC, RPL12P25,
OOSP1P1, RP11-338O1.3, IGKV1D-12, PDSS2, RP11-708L7.9, SGPP1, FTH1P24, RP11-175G14.2, GSTM3, HSPA1A, HS3ST3A1, ETV3, MMP24, HIGD1AP11, RPL32P35, RPS12P31, RP11-1017G21.3, CYP51A1, CYCSP52, RNF168, FTLP8, EMX1, CTC-311G1.2, RP11-392E22.3, BIK
